NOTCH2 Activation and Transmission of Signal to the Nucleus
Rattus norvegicus, Reactome, Enrichment Map gene sets

Identifier: R-RNO-2979096.1
Note: members projected from human orthologs

Genes (4):
Dll1 Dll4 Jag1 Jag2
